Gene list: CREB1 15753290 ChIP-ChIP HEK293T Human
Species: Homo sapiens
Database: Enrichr library ChEA 2022
Study: PMID:15753290
Set type: target genes near binding peaks of a transcription factor in ChIP experiments
Resource: https://maayanlab.cloud/chea3/

Genes (440):
PMS1 VMP1 SREBF2 WHR1 DIS3 PIK3R3 SP2 MAPKAPK5 DDX28 NPHP1 NAGK BUB3 SON AP2A1 PEX12 ARG2 SDHC AAMP NUFIP1 MRPL4 FBXW2 UBQLN1 RAB11B TIMM13 BTRC
PSMD10 FANCD2 COPB2 SLC25A19 RRM1 ZNF184 UBE2N DCLRE1B RPA2 GOLGA5 RUVBL1 BCL6 LOXL3 ATF6 INVS SPATA2 NIFK RBM7 RPL10 RBBP4 U2AF1 PSMB5 MRPS27 CIAO1 MRPL18
MRPS18C PRC1 B4GALT3 TFCP2 AP2B1 TOP1 ZNF302 RPL18 MTF1 GNL1 GTF2E1 RPL12 TRIP11 RFC3 APTX ZNF224 CPD PNKP STX18 SRP19 RPS21 UBN1 NDUFB6 C1D ZNF146
MAP3K7 TBP MTMR4 PWP1 DNAJB11 ENSA RNGTT IFRD2 NRAS DLX2 PIGF RAB3A RPS29 PPP1R15B RPS14 RASSF1 AATF DNPEP MRPL2 EMD RTN4 FBXO8 NUDT2 TTC1 NFYA
RPS28 DNAJB9 PSEN1 NUP98 ZNF26 RARB LRRN1 PMAIP1 SYNJ1 POLE3 SSBP1 CCT6A TCERG1 RPL18A PRCC ZNF180 RECQL5 GHITM TGOLN2 AUP1 MYH10 CDC23 RAB5A PSMC4 NR2E1
XRN2 BRD1 SRP54 OTC OSGEP AP3M1 ZNF133 CENPE ISL2 NFKBIL1 SLC5A6 CPE PCNP TPR SNAPC5 WSB1 NCBP1 HMGCR ZNF335 ZNF337 NIT1 CNOT3 TFE3 RFT1 SLC30A9
CLCN3 FBXO24 PITPNB MLF1 FOXC1 SNX5 ST13 OPA3 RPS19 AHCYL1 TAF11 NDUFA6 RPS6KA5 ACTR1A RPL28 SULT1A3 ACO2 UBE2V1 COPS7B PRPS1 SNX1 MARK3 IDH3G WDR4 CSTF2T
ZNF25 SLC25A3 TPT1 DLD SSR2 DDX10 BRCA1 CCNA2 PCDH10 BNIP3L SNRPA RAD51 PPP1R11 ELL VPS4B AKAP8 MAPK7 ABT1 RFC2 BRCA2 ZNF17 CDC25A KPTN MOCS3 NME1
PDE6D MAGOH GTSE1 PMVK NDUFA7 GLA CROT HSD17B7 ZNF225 AK2 GTF2F2 PCNA PSMA5 MRPL24 COPS7A NFKBIB MRPL37 ZNF426 GNAI3 PSMD7 MRPS12 TFRC CYP26A1 CALM2 SERF2
HMGB2 PQBP1 USP1 GTF2H1 GTF2H3 MRPS21 ZNF277 ARHGEF7 NFS1 VPS18 KPNB1 SEC22A RPL39 ZNF79 RPS20 RNF40 ING4 HIRIP3 MRPS30 CENPA BCKDHB RPS18 ZDHHC3 METTL1 CALU
CLK1 EHD4 UXT PPP6C MRPS15 GOSR1 MDH1 UMPS ALS2 NPAT FHIT UBE2B MAN1B1 ADAT1 PPM1D IFRD1 POLG TOPBP1 PMS2 CCNT1 FYCO1 ZNF221 SNRPD2 COPS3 RAB5B
ELK1 TIMM44 DCTN4 SF3B4 BTG1 BCAS2 SPHK2 ZNF230 AP2S1 SMARCA5 NDUFV1 ZNF174 ADK UBE2H STXBP3 LUC7L MRPS33 SLC31A1 UBE4A LHX1 NAPA NCBP2 CBX5 EIF2B1 UQCRB
PLAA RB1 ZNF263 XRCC2 NDUFV3 ACAD8 MRPL51 IGHMBP2 OGDH NR6A1 WBP4 USP5 MRPS14 PAFAH2 ZNF10 TPP2 CDC5L NUP54 PPP1R12B RPL37 ZNF75A TNFAIP1 GTF2F1 FAU CREM
HDAC6 STK16 SUPV3L1 RANGAP1 CLDN18 TAF2 PRPF8 IDI1 EIF5 RABAC1 GABPA RAB21 RNF7 AIP ETV3 DMTF1 GDAP2 NFE2L1 MRPS28 CCT6B SLC35A2 NUDC PDHA1 PRPF31 ZFP37
RPL5 CKS1B PPARD NARF AASS SDF2 DNAJB12 GTPBP1 MCM6 OSBP FDPS ZNF76 CCNH TSG101 FOXD1 ANKRA2 RPS13 RLF ING3 EIF2S3 USF1 ZNF155 GTF3C1 PPAN CSTF1
PEMT PSME3 ZNF189 ZNF222 DBT PRDX5 BYSL GMPPB MAP1A POLB IFNGR1 NR4A3 GTF2B TMF1 SEL1L SUPT5H SENP2 MYNN GOT1 HYAL3 SART3 PSMD8 USP2 RBM15 HINT3
BRF2 PSMB1 SSR3 MRPL46 MVD MRPL49 TESK2 RPL31 RBM6 MTR LGMN RPS5 BIN3 ABCB8 TARBP2 HBS1L SF3B2 ELP2 ERCC5 HSPA5 EXO1 ATM LSM3 SH3GL2 CKS2
MRPS18B TAX1BP1 MBD4 GBF1 TLN1 SLC26A6 ACOX3 BET1 TRIM26 PPP1R1A PSMC3 POLR2K DPM1 AP4B1 BCL2L2
